# Tyramine

Organism: Homo sapiens
Source: Enrichr library IDG Drug Targets 2022
Set type: protein targets of a drug or compound
Resource: https://drugcentral.org/

Genes (15):
- BACE1 (beta-secretase 1)
- HTR1A (5-hydroxytryptamine receptor 1A)
- HTR1B (5-hydroxytryptamine receptor 1B)
- HTR1D (5-hydroxytryptamine receptor 1D)
- HTR1F (5-hydroxytryptamine receptor 1F)
- HTR2A (5-hydroxytryptamine receptor 2A)
- HTR2B (5-hydroxytryptamine receptor 2B)
- HTR2C (5-hydroxytryptamine receptor 2C)
- HTR3A (5-hydroxytryptamine receptor 3A)
- HTR3B (5-hydroxytryptamine receptor 3B)
- HTR4 (5-hydroxytryptamine receptor 4)
- HTR5A (5-hydroxytryptamine receptor 5A)
- HTR6 (5-hydroxytryptamine receptor 6)
- HTR7 (5-hydroxytryptamine receptor 7)
- TAAR1 (trace amine associated receptor 1)
